Disease: hemoglobinopathy
Species: Rattus norvegicus
Database: Rat Genome Database disease ontology annotations
Description: A group of inherited disorders characterized by structural alterations within the hemoglobin molecule.
Identifier: DOID:2860
Synonyms: hemoglobinopathies
Parent terms: is a congenital hemolytic anemia
Child terms with annotated genes: sickle cell disease (48); thalassemia (120); methemoglobinemia (6); hemoglobin C disease (1); hemoglobin D disease (1)
Evidence codes: ISO sequence orthology

Genes annotated directly (3):
- Hba-a1 (hemoglobin alpha, adult chain 1): ISO from ClinVar PMID:12403494
- Hbb-b1 (hemoglobin, beta adult major chain): ISO from ClinVar PMID:10770934; ISO from CTD PMID:5773089 | severity, ISO PMID:24930900
- Hba-a2 (hemoglobin alpha, adult chain 2): ISO from ClinVar PMID:11186266

Further genes annotated to more specific terms (152):
Hras, Rapsn, F3, Serpinf1, Galnt14, Dhodh, Myo18a, Hbe1, Ctsa, Nsd1, F2, Il6, Cyp2c6, Cdc42, Chrna1, Tk2, Arsl, Adamts3, Hbg1, Mocs3, Ppp1r15a, Il1a, Gch1, Flt4, Cyb5a,
Apoe, Cd36, Gstt1, Fen1, Ephb4, Ryr3, Prkar1a, Vps13d, Ins2, Dhcr24, Tfr2, Gata1, Ryr1, Svopl, Mbl2, C3, Ehbp1l1, Acta1, Tert, Klf1, Lztr1, Nfe2l2, Nos3, Arid1a, Lcn2,
Myom1, Hamp, Spta1, Slc17a5, Cyb5r3, Gldn, Fzd6, Hbb-bs, Piezo1, Umps, Shoc2, Gstm1, Tfrc, Mgat2, Hbs1l, Lbr, Hmbs, Mthfr, Pon1, RT1-Bb, Ackr1, Kif19, Notch2, Neu1, Gsr,
Flvcr1, Arid1b, Igfbp3, Slc26a3, Trio, Ptpn11, Sftpa1, Cfb, Smarcb1, Alad, Gpx1, Cd40lg, Pgf, Abcc6, Apob, Il10, Neb, Selp, Cad, Mdm2, Nkx2-5, Slc12a1, Thsd1, Mdfic, Cln5,
Prpf19, Myrf, Foxp3, Ubn1, Tnnt2, Mybphl, Col1a1, Cftr, Epo, Cbl, Pde9a, Hp, Hmox1, Dnah14, Alb, Sec23b, Rit1, Ccbe1, Vcam1, Aars2, Hba-a3, Foxc2, Hbb-b2, Pecam1, Hfe,
Serpina11, Cacna1h, Nppb, Cyp1a2, Rock2, Cdan1, Hk1, Pafah1b1, Calcrl, Il5, Tgfb1, Sufu, Gba1, Ascc1, Il1b, Sos1, Vegfa, Tnf, Wdr44, Slc4a1, Gh1, Cttn, Atrx, Pjvk, Bcl11a,
Lars2, Gusb
